Gene set: endocytic vesicle membrane
Species: Homo sapiens
Database: Harmonizome dataset COMPARTMENTS Text-mining Protein Localization Evidence Scores
Description: The lipid bilayer surrounding an endocytic vesicle. (Gene Ontology, GO_0030666)
Set type: cellular component
Association: protein-cellular component associations from automated text-mining of biomedical literature
Measurement: association by text-mining

Genes (212):
AKAP13, HAS1, MYO1G, KRT38, SNAP91, AP2M1, SLC11A1, AP1M2, HLA-A, AP2B1, KRT36, LAMP1, DECR1, DNAJC6, UGT2B17, STON2, SUPT20H, KRT37, SLC11A2, ATP6AP1, EEA1, STX18, ARHGAP45, A2M, HIP1,
TF, NAV2, ESX1, GAK, ANXA3, CORO1A, SLC48A1, EPS15, AMPH, EPN1, SYTL1, DHX9, AAK1, PIK3C3, TFRC, RAC2, SYK, TFAP2A, HLA-C, PRF1, GAPVD1, CD4, TLR2, ABCB11, RASGRP3,
LDLRAP1, DHX36, PI3, RAB20, SNX33, SLC9B2, IRGM, HLA-B, FCGR2A, ADGRL4, NAGK, CERS2, HOOK3, NECAP1, SYNJ1, MPO, CLCN1, TXNDC17, BAIAP2L1, LY9, DDX56, ERVW-1, PDCD6IP, FGR, BTK,
TGOLN2, SPAM1, CALCOCO2, GLB1, PRB3, TSPAN7, UTY, ALB, RAB5B, VPS33B, DAB2, RD3, PDGFB, SLC6A4, HPCA, SNX3, PLD2, HCK, ADRB2, HYAL1, SLC2A8, SOS1, DDX1, RAC3, RILP,
RAC1, PIP5K1C, INPP5B, SLC2A12, ACP2, NTSR1, RAB5A, CDK20, PIP4K2A, ATP6V0A1, DVL2, CD207, PCLO, NEUROG1, NOXA1, RTN1, ST8SIA2, TFIP11, M6PR, FCN1, ABCG4, HSPA8, FURIN, C19orf48P, STT3A,
NOXO1, GLA, DRD3, PTPRD, CTSD, GSTA3, DRD4, GSTA2, GSTA4, CYP1A2, GSTA1, SNX9, CD1B, DNAH8, PLD1, NLRX1, CD63, HMGA2, ATN1, UGDH, BPI, ITGAM, MIP, RAB27A, XDH,
CHKA, CTSG, GLUL, CR1, RAB1A, AQP1, RTKN, CLIC1, CYBA, NDUFAB1, DNAI1, NOD2, CALM3, CALM1, CALM2, OGDH, GUSB, PKN1, INPP5D, DCTN1, TMSB4X, EZR, PGD, NT5E, ATP11A,
RAPGEF3, RAB10, PGAM1, CLPB, ARF4, ARF5, COPE, GP2, NT5C1A, KCNJ4, TRAF1, TNFRSF14, PICALM, NTS, IL4R, CD19, CD80, ARRB1, MYO10, IFI30, HIP1R, MYO1B, STING1, MBTPS1, PER3,
LAMP2, LGALS3, YKT6, TLR9, ARF6, SH2D1A, PCSK6, MSMB, MVP, HCFC1, AMPD2, MCOLN1
